Organism: Homo sapiens
Source: Alliance of Genome Resources disease annotations
Evidence codes: IAGP association of genotype and phenotype; IDA direct assay; IEA electronic annotation; IEP expression pattern

Associated genes (64):
- ATP1A3 (ATPase Na+/K+ transporting subunit alpha 3): implicated, IAGP PMID:9646882 | implicated via orthology, IEA based on Atp1a3 (Mmu)
- GAD2 (glutamate decarboxylase 2): marker via orthology, IEA based on Gad2 (Rno)
- DAOA (D-amino acid oxidase activator): implicated, IAGP PMID:14966479
- PPP1R1B (protein phosphatase 1 regulatory inhibitor subunit 1B): implicated, IAGP PMID:23295814
- ALG9 (ALG9 alpha-1,2-mannosyltransferase): implicated via orthology, IEA based on ALG9 (Sce)
- GSK3B (glycogen synthase kinase 3 beta): implicated, IAGP PMID:17357145; IAGP PMID:16397405
- GAD1 (glutamate decarboxylase 1): implicated, IDA PMID:18534564
- CDC42 (cell division cycle 42): marker, IEP PMID:18391128
- S100B (S100 calcium binding protein B): marker via orthology, IEA based on S100b (Rno)
- RAP1GAP (RAP1 GTPase activating protein): marker, IEP PMID:16687443
- SSTR5 (somatostatin receptor 5): implicated, IAGP PMID:12192619
- AVPR1B (arginine vasopressin receptor 1B): implicated, IAGP PMID:24012103
- NGF (nerve growth factor): implicated, IAGP PMID:21294249
- NRG1 (neuregulin 1): marker via orthology, IEA based on Nrg1 (Rno) | implicated, IAGP PMID:18585932
- VWF (von Willebrand factor): marker, IEP PMID:19839997
- SRSF3 (serine and arginine rich splicing factor 3): marker, IEP PMID:18281098
- DDC (dopa decarboxylase): implicated, IAGP PMID:12555230
- SYNE1 (spectrin repeat containing nuclear envelope protein 1): implicated, IAGP PMID:28178086
- PTGS2 (prostaglandin-endoperoxide synthase 2): marker, IEP PMID:20038946
- POLG (DNA polymerase gamma, catalytic subunit): implicated via orthology, IEA based on Polg (Mmu)
- RELN (reelin): marker, IEP PMID:11126396
- PER3 (period circadian regulator 3): implicated, IAGP PMID:30121446
- TPH2 (tryptophan hydroxylase 2): marker, IEP PMID:16240163
- ETV5 (ETS variant transcription factor 5): implicated via orthology, IEA based on Ets96B (Dme)
- HLA-DRA (major histocompatibility complex, class II, DR alpha): marker, IEP PMID:16687443
- ETV4 (ETS variant transcription factor 4): implicated via orthology, IEA based on Ets96B (Dme)
- MBL2 (mannose binding lectin 2): implicated, IAGP PMID:24856568
- NDUFS7 (NADH:ubiquinone oxidoreductase core subunit S7): marker, IEP PMID:20368511
- MT-ND1 (mitochondrially encoded NADH dehydrogenase 1): implicated, IAGP PMID:15533721
- GRN (granulin precursor): marker, IEP PMID:24581833
- DISC1 (DISC1 scaffold protein): implicated, IAGP PMID:15386212; IAGP PMID:21222298; IAGP PMID:18317464
- CHRNB3 (cholinergic receptor nicotinic beta 3 subunit): implicated, IAGP PMID:21191315
- CCL2 (C-C motif chemokine ligand 2): implicated, IAGP PMID:15034225
- BRD1 (bromodomain containing 1): implicated, IAGP PMID:16924267
- GRIN2B (glutamate ionotropic receptor NMDA type subunit 2B): implicated, IAGP PMID:16549338
- ERBB4 (erb-b2 receptor tyrosine kinase 4): marker via orthology, IEA based on Erbb4 (Rno)
- SNCA (synuclein alpha): marker, IEP PMID:19198857
- CAMK2A (calcium/calmodulin dependent protein kinase II alpha): implicated via orthology, IEA based on Camk2a (Mmu)
- GRIN2A (glutamate ionotropic receptor NMDA type subunit 2A): implicated, IAGP PMID:12809987
- NCAM1 (neural cell adhesion molecule 1): implicated, IAGP PMID:15050861
- CHRM2 (cholinergic receptor muscarinic 2): marker, IEP PMID:19103464 | implicated, IAGP PMID:20351719
- KAT6B (lysine acetyltransferase 6B): implicated, IAGP PMID:24444492
- XBP1 (X-box binding protein 1): implicated, IAGP
- SLC6A4 (solute carrier family 6 member 4): implicated, IAGP PMID:10484962
- GCH1 (GTP cyclohydrolase 1): implicated, IAGP PMID:15909293
- IMPA2 (inositol monophosphatase 2): implicated, IAGP PMID:14699425; IAGP PMID:9322233 | marker, IEP PMID:11673796
- BMAL1 (basic helix-loop-helix ARNT like 1): implicated, IAGP PMID:30121446
- TTK (TTK protein kinase): implicated via orthology, IEA based on MPS1 (Sce)
- AKT1 (AKT serine/threonine kinase 1): implicated, IAGP PMID:20214684
- ANK3 (ankyrin 3): implicated, IAGP PMID:33729739
- TNFRSF11B (TNF receptor superfamily member 11b): marker, IEP PMID:20861651
- ETV1 (ETS variant transcription factor 1): implicated via orthology, IEA based on Ets96B (Dme)
- COMT (catechol-O-methyltransferase): implicated, IDA PMID:16984965
- NTRK2 (neurotrophic receptor tyrosine kinase 2): marker, IEP PMID:21612826
- CLOCK (clock circadian regulator): implicated via orthology, IEA based on Clock (Mmu)
- GABRA3 (gamma-aminobutyric acid type A receptor subunit alpha3): implicated, IAGP PMID:11840313
- PTGS1 (prostaglandin-endoperoxide synthase 1): marker, IEP PMID:20038946
- ADCY2 (adenylate cyclase 2): implicated via orthology, IEA based on Adcy2 (Mmu)
- SLC18A1 (solute carrier family 18 member A1): implicated, IAGP PMID:16936705
- HTR2C (5-hydroxytryptamine receptor 2C): implicated, IAGP PMID:8823764
- ADIPOQ (adiponectin, C1Q and collagen domain containing): marker, IEP PMID:22137759
- GABRA5 (gamma-aminobutyric acid type A receptor subunit alpha5): implicated, IAGP PMID:9514592
- L1CAM (L1 cell adhesion molecule): marker, IEP PMID:18430502
- CS (citrate synthase): marker via orthology, IEA based on Cs (Rno)

Disease: bipolar disorder
A mood disorder that involves alternating periods of mania and depression.
Identifier: DOID:3312
Synonyms: bipolar affective disorder; bipolar affective psychoses; bipolar affective psychosis; bipolar and related disorders; bipolar depression; bipolar disorder manic phase
Parent terms: is a mood disorder
